Organism: Homo sapiens
Source: ChEA3 tissue library, fibroblast
Content: genes co-expressed with the factor in samples of this tissue

Co-expressed genes (300):
AC093166.3 ALG1L14P VPS37D RP4-635A23.3 RP3-432I18.1 GCKR OR10A5 AC005019.2 SNRPCP15 KATNBL1P1 RP11-320N7.1 EBLN1 PRB2 CFAP45 LYSMD4 AC079767.3 PGBD4P3 TAS2R42 OR10V1 CEACAMP2 KRT39 NEK2P2 RP11-809H16.3 IGFLR1 RP11-356I18.1
ISCA1P4 KRT18P61 CFAP90 CTC-463N11.1 BP-2171C21.4 RPS15AP10 CFAP410 SH3RF3 CYCSP51 AL590762.10 RP11-480I12.2 RP11-12D5.3 CYP2E1 RPL29P32 RP3-399J4.1 CHCHD2P7 PSMD7 AC009313.2 H1-9P RBM22P13 RPL29P19 FETUB RP11-463M14.1 OR7E83P SPTBN5
CHCHD4P3 RP5-1077B9.5 GGT8P SETD6 RP11-857B24.2 TCF3P1 ARL5AP4 RP11-326A13.3 BLOC1S1 RP11-486O13.5 GYPE RP11-758G22.1 AC027612.6 XKRX MCRIP1 AC092933.3 CTD-2298J14.1 DDA1 RAC1 GOLGA6L10 SERF2 PCYT2 SDCBP2 LGALS9C CCDC116
SIL1 PHACTR2P1 FTH1 RWDD1 RPL7P28 TUSC1 RPL23AP94 URM1 CDC20 NUPR1 MED29 KRT8P47 RPL12P28 AC007881.4 LSM3P5 ORAI1 TRAPPC3 RP11-179A10.2 AC006153.3 TRMT61A AK1 RHEB DNAJC30 AP000568.2 PPIAP11
PNRC2P1 ZNF454 CD79B SNRPCP17 AC138028.1 AP2S1 NENF SUB1P4 RP11-373E16.1 HNRNPA3P15 RAB8A ARL3 RP11-298A10.2 RPL17P3 POLR2J THY1 MRPS6P2 PSMD8 RP11-536C10.12 TWIST2 DNAJC15 MANBAL RP11-343C2.7 CDC25B PPP2R5D
SZRD1 PRR7 NELFE COX5B OR10AE1P TMA7 UQCRFS1 TMEM140 TMUB2 ARL4D MRPL17 UQCR10 F8A3 RP11-183C12.1 TGIF1P1 JTB TUBB4B C8orf33 RP11-139K1.2 SERTAD1 UQCC3 UBALD2 GALK1 MRPS21 SPATA31H1
TRIM47 CETN2 GADD45GIP1 RP11-324H7.1 C1orf21 NMT1 SPA17P1 PDAP1 RBM8A C12orf75 LSM3 RP5-1061H20.3 LARP6 CLEC2D TUSC2 RAD23A NIFK TAS2R1 POLR2L MRPL57 RPS20P31 RP11-734E19.1 RP4-758J24.4 STMP1 SNX21
DUT RP4-635A23.4 DUX4L19 COXFA4 MAMDC4 RP11-266K4.1 RASSF1 TRNP1 SPAG8 UCK1 PSRC1 LMNA COX7B RP9P GMFB ELOB C19orf53 RGS16 ADI1 SOCS5P2 RNF126 TMEM253 CFAP100 IRX2-DT JMJD8
IDH2 CD70 CFD UQCR11 ADIRF RPL37P15 MGMT BRD3OS WDR54 FDX1 TRIOBP PAOX CAPZB OSBPL6 ROM1 MTND1P22 RPL28 P2RY11 NDN AP000344.4 POLE4 LIAT1 UPF3AP2 TRAC CRAT
RP11-484L7.1 PUSL1 RER1 RAB7A VCF2 TNRC18P1 ATRIP RP11-723O4.6 FDX2 CPN1 TMEM109 SDHAF2 GGN SHCBP1 SLC49A3 FAM229B TRIM26BP NUDT1 RP11-467L13.4 VENTXP2 EMP3 MRPL14 CHADL RP11-130L8.3 CRTAP
RUVBL2 C9orf43 ETFB MCMDC2 DERL2 VSIR MESP1 ECE2 FNDC8 TEX261 TIMM13 REEP4 NOL7 KCNK15 RPL36AL MTND5P21 RPEL1 TP53I13 TMEM191B NAALADL1 LOC102723475 PEA15 ARPC1B TPGS2 NCALD
POMP RP11-173A8.2 SRM USP8 RP5-1099D15.1 SNRPB2 RNF166 FSCN3 RP1-153P14.3 TTC7A PRRX2 SOD1 ELFN1 TSR3 PFDN4 RBX1 CXCL12 CSTB EFNA2 CMTM3 DBNL SEM1 SERP2 AC004069.1 CUEDC1

Transcription factor: KLF14 (KLF transcription factor 14)
